Organism: Mus musculus
Source: Gene Ontology annotations
Aspect: biological process
Evidence codes: IEA electronic annotation

Genes annotated directly (1):
- Prss2 (serine protease 2): involved in, IEA

Further genes annotated to more specific terms (4):
Actg2 Col1a1 Tgfb1 Timp1

GO term: response to acetaldehyde
Any process that results in a change in state or activity of a cell or an organism (in terms of movement, secretion, enzyme production, gene expression, etc.) as a result of an acetaldehyde stimulus.
Identifier: GO:1905640
Parent terms: is a response to oxygen-containing compound
Child terms with annotated genes: cellular response to acetaldehyde (4)
